Organism: Homo sapiens
Source: Enrichr library Azimuth 2023
Set type: marker genes of a cell type
Resource: https://azimuth.hubmapconsortium.org/

Genes (9):
- ATP6V0A4 (ATPase H+ transporting V0 subunit a4)
- ATP6V0D2 (ATPase H+ transporting V0 subunit d2)
- ATP6V1C2 (ATPase H+ transporting V1 subunit C2)
- CLNK (cytokine dependent hematopoietic cell linker)
- ITGA6 (integrin subunit alpha 6)
- KIT (KIT proto-oncogene, receptor tyrosine kinase)
- RCAN2 (regulator of calcineurin 2)
- SLC26A7 (solute carrier family 26 member 7)
- SLC4A9 (solute carrier family 4 member 9)

Gene list: Kidney-L3-Outer Medullary Collecting Duct Intercalated Type A
